Compound: CP-724714
Species: Homo sapiens
Database: DSigDB
Evidence: PubChem bioassay activity

Targets (1):
- EGFR (epidermal growth factor receptor): 10.0 uM
